Disease: X-linked severe congenital neutropenia
Species: Homo sapiens
Database: Orphanet rare diseases and associated genes
Description: X-linked severe congenital neutropenia is an immunodeficiency syndrome characterized by recurrent major bacterial infections, severe congenital neutropenia, and monocytopenia. It has been described in five males spanning three generations of one family. It is transmitted as an X-linked recessive trait and is caused by mutations in the WAS gene, encoding the WASP protein.
Identifier: ORPHA:86788
Parent terms: is a Severe congenital neutropenia

Associated genes (1):
- WAS (WASP actin nucleation promoting factor): disease-causing germline mutation(s), PMID:11242115
